# regulation of cell fate specification (GO:0042659)

Organism: Mus musculus
Source: miEAA, GO Annotations indirect mature

microRNAs (14):
mmu-miR-211-5p, mmu-miR-15a-5p, mmu-miR-9-5p, mmu-miR-190a-5p, mmu-miR-7b-5p, mmu-miR-686, mmu-miR-3967, mmu-miR-3473d, mmu-miR-324-3p, mmu-miR-340-5p, mmu-let-7b-5p, mmu-miR-204-5p, mmu-miR-674-5p, mmu-miR-5121
